# decreased size of the hyoid arch skeleton

Organism: Xenopus laevis
Source: Xenbase phenotype annotations

An abnormal reduction in the size of the hyoid arch skeleton.

Genes whose perturbation gives this phenotype (2):
- dse.L (dermatan sulfate epimerase L homeolog): morpholino injection PMID:27101845
- dse.S (dermatan sulfate epimerase S homeolog): morpholino injection PMID:27101845

Identifier: XPO:0103347
Synonyms: abnormally small hyoid arch skeleton
